# pontocerebellar hypoplasia type 2F

Organism: Homo sapiens
Source: Alliance of Genome Resources disease annotations
Evidence codes: IAGP association of genotype and phenotype

A pontocerebellar hypoplasia type 2 characterized by progressive microcephaly and variable neurologic signs and symptoms that has material basis in homozygous or compound heterozygous mutation in the TSEN15 gene on chromosome 1q25.3.

Associated genes (1):
- TSEN15 (tRNA splicing endonuclease subunit 15): implicated, IAGP

Identifier: DOID:0112329
Synonyms: PCH2F
Parent terms: is a autosomal recessive disease; is a pontocerebellar hypoplasia type 2
